# interleukin-33-mediated signaling pathway (GO:0038172)

Organism: Mus musculus
Source: miEAA, GO Annotations indirect mature

microRNAs (3):
mmu-miR-487b-3p mmu-miR-149-5p mmu-miR-9-5p
